microRNA set: positive regulation of maintenance of mitotic sister chromatid cohesion (GO:0034184)
Species: Homo sapiens
Database: miEAA, GO Annotations indirect mature

microRNAs (48):
- hsa-miR-4263
- hsa-miR-7151-3p
- hsa-miR-7844-5p
- hsa-miR-28-3p
- hsa-miR-215-5p
- hsa-miR-377-3p
- hsa-let-7b-5p
- hsa-miR-100-5p
- hsa-miR-552-3p
- hsa-miR-4722-3p
- hsa-miR-4653-3p
- hsa-miR-576-5p
- hsa-miR-6747-3p
- hsa-miR-877-5p
- hsa-miR-548av-3p
- hsa-miR-6866-5p
- hsa-miR-764
- hsa-miR-6086
- hsa-miR-875-3p
- hsa-miR-155-5p
- hsa-miR-658
- hsa-miR-25-5p
- hsa-miR-192-5p
- hsa-miR-181a-5p
- hsa-miR-708-3p
- hsa-miR-5703
- hsa-miR-3159
- hsa-miR-4261
- hsa-miR-377-5p
- hsa-miR-1976
- hsa-miR-6516-5p
- hsa-miR-4434
- hsa-miR-4516
- hsa-miR-570-3p
- hsa-miR-216b-3p
- hsa-miR-4740-3p
- hsa-miR-516b-5p
- hsa-miR-1247-3p
- hsa-miR-1303
- hsa-miR-6727-3p
- hsa-miR-548g-3p
- hsa-miR-455-3p
- hsa-miR-3188
- hsa-miR-4531
- hsa-miR-148b-3p
- hsa-miR-484
- hsa-miR-6504-3p
- hsa-miR-615-3p
